PMC9162339-pgen.1010228.s005.xlsx-Mouse Liver CMAP Input-Up Regulated Genes
Homo sapiens, Enrichr library Rummagene signatures

Study: PMC9162339
Set type: gene sets mined from supplementary tables of open-access papers
Resource: https://rummagene.com/

Labelled up (41):
ABCC4 ADAM11 CFD CLN6 COTL1 CRYGN CYP2A13 CYP2A6 CYP2A7 GADD45B GAS6 GSTA1 GSTA2 GSTA3 GSTA5 IFI27 IFI27L1 IFI27L2 JUN JUND LBP LCN2 LY6D MFGE8 NTRK2
ORM1 ORM2 TUBA8 UAP1L1 UGT1A10 UGT1A7 UGT1A8 UGT1A9 UGT2B10 UGT2B11 UGT2B15 UGT2B17 UGT2B28 UGT2B4 UGT2B7 WFDC2
